Organism: Homo sapiens
Source: Enrichr library DisGeNET
Set type: genes associated with a disease
Resource: https://www.disgenet.org

Genes (11):
ACTB ACTG1 EDN3 EDNRB KIT KITLG MITF PAX3 PTEN SNAI2 SOX10

Set: Heterochromia iridis
